microRNA set: UBAP2
Species: Homo sapiens
Database: miEAA, miRTarBase mature

microRNAs (8):
hsa-let-7a-5p hsa-let-7f-5p hsa-miR-122-5p hsa-miR-218-5p hsa-miR-320a-3p hsa-miR-335-3p hsa-miR-34a-5p hsa-miR-6801-5p
